microRNA set: serine-pyruvate transaminase activity (GO:0004760)
Species: Homo sapiens
Database: miEAA, GO Annotations indirect mature

microRNAs (7):
hsa-miR-6849-3p, hsa-miR-3190-5p, hsa-miR-548s, hsa-miR-6771-3p, hsa-miR-4786-5p, hsa-miR-3606-5p, hsa-miR-3926
